mmu-miR-871-3p
Mus musculus, Enrichr library TargetScan microRNA 2017

Set type: predicted targets of a microRNA
Resource: http://www.targetscan.org/

Genes (1960):
2510039O18Rik, 2900026A02Rik, Aak1, Aar2, Abca1, Abca13, Abcb8, Abcb9, Dcc, Abcc9, Abcd2, Abce1, Abi2, Abl2, Abr, Acaca, Ackr3, Acsf3, Actg1, Actr3, Acvr1b, Acvr2b, Adam11, Adam18, Adamdec1,
Adamts14, Adamts3, Adamts5, Adamts8, Adarb1, Adat2, Adcy6, Adcy9, Adcyap1, Adgrd1, Adgrg2, Adig, Adnp, Adra1b, Adra2a, Adrb3, Agbl2, Agpat4, Agps, Ahcyl1, Aif1l, Ak4, Akap11, Akna, Aldh1a2,
Aldh5a1, Alkal2, Alkbh5, Alpk2, Alpk3, Alpl, Alx4, Ambp, Amer1, Amfr, Amh, Ammecr1, Ampd3, Anapc2, Angel1, Angpt2, Angptl1, Ank2, Ank3, Ankrd13a, Ankrd2, Ankrd50, Ankrd52, Ano10, Antxr1,
Antxr2, Anxa11, Anxa4, Anxa8, ANXA8L1, Ap1b1, Ap1s2, Ap2b1, Ap3m1, Ap5z1, Apba1, Aph1a, AQP10, Aqp5, Aqp7, Arel1, Arfgap3, Arfip2, ARGFX, Arhgap12, Arhgap17, Arhgap20, Arhgap31, Arhgap39, Arhgef10,
Arhgef11, Arhgef7, Arhgef9, Arih2, Ark2c, Arl10, Arl14ep, Arl15, Arl3, Armcx6, ARPC4-TTLL3, Arrb1, Arrb2, Asap1, Asap2, Asb1, Asb7, Ascc3, Asic1, Asph, Asphd2, Asprv1, Astn1, Atad2b, Atad3a,
Tat, Atf3, Atf5, Atg2b, Atg5, Atg7, Atl3, Atm, Atp10b, Atp10d, Atp11a, Atp1a2, Atp2b1, Atp2b2, Atp5mc1, Atp6v0a2, Atp6v0b, Atp6v1c1, Atp8a1, Atp8b3, Atp8b4, Atrx, Atxn7, Atxn7l1, AW554918,
Awat1, Axl, B3galnt2, B3gnt5, B4galt5, Bahcc1, Baiap2, Baiap2l1, Basp1, Baz1b, Bbs12, Bcl11b, Bcl2, Bcl2l11, Bclaf3, Bdh1, Begain, Bend4, Best1, Bet1l, Bfar, Bgn, Bicral, Bin3, Bmf,
Bmp7, Bmpr1a, Bmpr2, Bnc2, Bnip3l, Brd3, Brf1, Bricd5, Brk1, Brms1l, Brpf1, Btbd1, Btbd2, Btbd7, Btbd9, Btg1, BTN2A1, Btn2a2, C10ORF71, C10ORF82, C11ORF49, C11ORF95, C12ORF74, C14ORF180, C15ORF52,
C15ORF56, C15ORF62, C16ORF45, C16ORF82, C17ORF107, C19ORF38, C1ORF115, C1ORF122, C1ORF50, C1ORF52, C2cd2, C5ORF22, C5ORF51, C5ORF56, C6ORF106, C6ORF15, C7ORF26, C7ORF49, C8ORF34, C8ORF82, C9ORF163, C9orf72, Ca7, Cables1, Cabp7,
Cacna1b, Cacna1e, Cacna1h, Cacna2d3, Cacnb4, Cacng2, Cacng4, Cadm2, Calb1, Calcb, Calcr, Caln1, Camk2a, Camk2n2, Camkk2, Camsap1, Capn15, Capstert, Caskin2, Castor2, Cav3, Cavin4, Cbfa2t3, Cbl, Cbln1,
Cbx2, Ccdc120, Ccdc134, Ccdc149, Ccdc170, Ccdc174, Ccdc186, Ccdc27, Ccdc43, Ccdc50, Ccdc85c, Ccdc89, Ccdc93, Ccm2, Ccnd3, Ccnt2, Ccpg1, Ccsap, Ccser2, Cd164l2, Cd244a, Cd4, Cd84, Cdc20b, Cdc42,
Cdc42ep2, Cdc42se2, Cdc50a, Cdc50b, Cdca7, Cdh13, Cdh6, Cdk19, Cdk6, Cdkal1, Cdon, Cdr2l, Cds2, Ceacam1, Cebpa, Celf1, Celf3, Celf6, Celsr1, Celsr2, Cenpm, Cep128, Cep170, Cep170b, Cep350,
Cep41, Cers6, Cert1, Cfap263, Cfap44, Cfap68, Cfap69, Cgnl1, Chad, Chd5, Chdh, Chm, Chmp7, Chsy1, Chtop, CHURC1-FNTB, Cidea, Cimap2, Cipc, Clasp1, Clba1, Clca1, Clcf1, Clcn4, Clcn5,
Clcn6, Cldn18, Cldn22, Cldn4, Clec7a, Clic5, Clip1, CLLU1, Cln8, Clock, Cluh, Clybl, Cmip, Cmklr1, Cmtm4, Cnksr3, Cnnm1, Cnnm4, Cnst, Cntn3, Cntnap2, Cog3, Col12a1, Col15a1, Col17a1,
Col18a1, Col3a1, Col4a4, Col5a1, Cops7a, Copz2, Coq5, Coro7, Cox8a, Coxfa4l2, Cpeb2, Cplx1, Cpm, Cpne8, Cpox, Cpped1, Cpsf4, Cpsf6, Cpt1a, Crabp1, Cracr2a, Crat, Crbn, Creb1, Creb3l2,
Crebrf, Crebzf, Creg2, Crhr1, Crnkl1, Crtac1, Crtap, Crtc3, Cryba2, Cryz, Csdc2, Csn2, Csnk1e, Csrnp1, Csrnp2, Csrnp3, Ctcf, Ctdspl, Ctnna1, Ctr9, Cttnbp2nl, Cul5, Cux1, Cux2, Cxcl12,
Cyb561d1, Cyb5b, Cyld, Ahrr, Cyp27a1, CYP2C8, Cyp2s1, CYP4F22, Cyria, Cys1, Cyth1, D5Ertd579e, D630045J12Rik, Dab2, Dagla, Dand5, Dapk1, Dcaf12, Dcaf7, Dcaf8, Dctn5, Dcun1d3, Dcx, Ddah1, Ddit4l,
Ddx3x, Ddx6, Dedd, Def8, Dele1, Dennd10, Dennd2b, Dennd3, Dennd4c, Denr, Derl1, Derl3, Desi2, Deup1, Dgcr2, Dgkq, Dhfr, Dhodh, Dhrs9, Dicer1, Dido1, Dipk1a, Dipk1c, Diras2, Disc1,
Dixdc1, Dlc1, Dlg3, Dlg5, Dlgap2, Dll1, Dmgdh, Dmtf1, Dnai7, Dnaja1, Dnajb12, Dnajb2, Dnajb5, Dnajc19, Dnajc8, Dnal1, Dner, Dnm3, Dock3, Dpp6, Dpp8, Dpy19l3, Dpysl2, Drosha, Dscaml1,
Dsg4, Dstn, Dtl, Dtx3l, Duox2, DUSP13, Dusp16, Dusp26, Dusp5, Dynlrb1, DYNLT1, Dynlt5, Dyrk1a, E2f4, Rho, Eaf1, Ears2, Eda, Edar, Eeig1, Eeig2, Efcab14, Efemp2, Egr3, Ei24,
Eif3c, EIF3CL, Eif5a2, Elavl1, Elavl3, Elfn1, Elfn2, Elk4, Ell, Elmo1, Emcn, Emilin3, Eml6, Emp2, Endod1, Enkur, Eno4, Enpp1, Enpp2, Enpp5, Epb41l3, Epb41l4a, Epb41l5, Epg5, Epha1,
Epha7, Epha8, Ephx1, Epm2aip1, Epn2, Epn3, Epop, Eps8l2, Erap1, Erc1, Erc2, Ercc3, Ereg, Erg, Eri1, Ermap, Ern1, Erp29, Esam, Esrrb, Esrrg, Ets1, Ets2, Etv5, Etv6,
Evi5, Evi5l, F5, Fads1, Faim2, Fam107a, Fam117b, Fam131c, Fam133b, Fam13a, Fam163a, Fam167a, Fam20a, Fam216b, Fam217b, Fam222a, Fam241a, Fam53b, Fam76a, Fanca, Fat2, Faxc, Fbn1, Fbxl18, Fbxl20,
Fbxo21, Fbxo28, Fbxo32, Fbxo44, Fchsd2, Ffar2, Fga, Fgd6, Fgf1, Fgf11, Fgf13, Fgf17, Fgf23, Fgf5, Fgfr1op2, Fgfr3, Fhdc1, Fhip2a, Fkbp15, Fktn, Flg2, Fli1, Flrt2, Flrt3, Flt4,
Flvcr1, Fmnl3, Fmod, Fnbp1, Fnbp1l, Fndc3a, Fnip2, Fntb, Foxk1, Foxn3, Foxp2, Foxp3, Frs2, Fryl, Fstl4, Fut1, Fut8, Fxn, Fxr1, Fzd4, Gab1, Gab2, Gabbr2, Gabra3, Gal3st3,
Galnt16, Galnt17, Galnt7, Gata2, Gatad2b, Gbp4, Gbp7, Gcg, Gdap2, Gdpd4, Gfpt1, Gfra1, Gfus, Ggt5, Gid4, Gipc3, Git2, Gja3, Gjc1, Gk5, Gli3, Glipr2, Glis3, Glp1r, Gls,
Glyctk, Glyr1, Gmeb2, Gmfb, Gna12, Gna13, Gnao1, Gns, Golga1, Golga3, Gopc, Gosr1, Gp9, Gpank1, Gpat4, Gpc4, Gpd1, Gpi1, Gpr132, Gpr18, Gpr83, Gprc5a, Gprin1, Gpsm1, Gpx2,
Gpx3, Gpx8, Gramd4, GRAPL, Grem2, Gria3, Grik1, Grik3, Grin2a, Grin3a, Grip2, Grk2, Grm6, Grsf1, Gse1, Gspt1, Gstm2, Gtf2e1, Gtpbp1, Guca1a, Gucd1, Gzmk, Hapln4, Has3, Hax1,
Hcrtr1, Hdac4, Hdx, Hectd4, Helz, Hemk1, Herc2, Hes7, HHLA2, Hic2, Hip1, Hivep2, Hk1, HLA-DOA, HLA-DQB1, HLA-DQB2, HLA-DRB1, HLA-DRB3, HLA-DRB4, HLA-DRB5, Hmg20a, Hmgn1, Hmgn2-ps1, Hmgxb4, Hnf1a,
Hnrnpa2b1, Hnrnpu, Hnrnpul2, Cpd, Hook1, Hoxb13, Hoxb8, Hoxc13, Hpcal4, Hps1, Hras, Hs6st3, Hsd17b12, Hsd3b1, Hsd3b2, Hspa12b, Hspb7, Htr4, Htr7, Hunk, Hyou1, Icam1, Icmt, Ide, Idh3a,
Iffo2, Ifna14, Ifnar1, Ift54, Ift80, Igdcc3, Igdcc4, Igf1, Igfbp2, Igfbp5, Igsf3, Ikzf1, Il10ra, Il17ra, Il17rd, Il22ra1, Il2ra, Il36b, Ildr2, Imp4, Impdh1, Inhba, Inhbb, Inip, Inka2,
Inpp5d, Ip6k2, Ipmk, Ipo9, Iqgap3, Iqsec2, Irf5, Irx3, Iscu, Isg20l2, Isl1, Islr, Islr2, Ism2, Isx, Isy1, ISY1-RAB43, Itch, Itga2, Itga5, Itga9, Itgae, Itgb3, Itgbl1, Itih4,
Itih5, Itk, Itpr1, Itprip, Itpripl2, Jade1, Jade2, Jakmip3, Jcad, Jdp2, Jkamp, Jmy, Kank2, Kansl1, Kat6a, Kat7, Kazn, Kbtbd4, Kbtbd8, Kcnc1, Kcne3, Kcne4, Kcne5, Kcng1, Kcng4,
Kcnh1, Kcnip2, Kcnj1, Kcnj12, Kcnk6, Kcnk7, Kcnmb1, Kcnn3, Kcnq2, Kcnq3, Kcnq5, Kcns2, Kcnt1, Kcp, Kctd11, Kctd13, Kctd15, Kctd2, Kctd21, Kctd5, Kctd6, Kdm5b, KIAA0040, KIAA0825, KIAA0895,
KIAA1324, KIAA1522, Kidins220, Kif19a, Kif1c, Kif3a, Kif3c, KIF4A, Kif5c, Kirrel1, Klc2, Klf10, Klf12, Klf6, Klhdc10, Klhdc8a, Klhdc8b, Klhl14, Klhl6, KLLN, Kmo, Kmt2a, Kmt5a, Kmt5b, Kpna1,
Kpna4, Kras, Kremen1, KRT3, Krt72, Krt82, Krt85, Ksr2, Lacc1, Lamp2, Lbr, Ldaf1, Ldhb, Ldlr, Ldlrad2, Ldlrad3, Ldoc1, Leprot, Lgi2, Lgi4, Lhfpl2, Lhpp, Lhx6, Lhx9, Lifr,
Lime1, Lin28b, Lin7a, LINC00598, Litaf, Llgl1, Lmf2, Lmln, Lmo3, Lmo4, Lmod1, Lmx1a, Lonrf1, Loxl4, Lpar5, Lpcat2, Lpin2, Lpp, Lratd1, Lrch1, Lrp3, Lrrc1, Lrrc3, Lrrc32, Lrrc58,
Lsamp, Lsm14b, Lsm3, Lsp1, Luc7l2, Luzp1, Lypd5, Lzts3, Maco1, Magea5, Mageb6-ps, Magi3, Magix, Map1b, Map1lc3a, Map2k5, Map3k13, Map3k14, Map3k2, Map3k21, Map3k7cl, Mapk1ip1l, Mapkapk3, Ebf3, Marchf1,
Marchf7, Marcks, Marf1, Mark1, Masp2, Matn1, Mavs, Mbd1, Mblac1, Mbnl3, Mboat2, Mbtd1, Mcc, Mcl1, Mcm5, Mcts1, Mdga1, Me3, Mecp2, Med13, Med14, Med15, Mef2a, Mef2c, Meltf,
Mesd, Hgf, Met, Mettl14, Mfn2, Mgat4a, Mgat5b, Mgll, Mgrn1, Mia3, Mib1, Mical3, Mief1, Mif4gd, Mims1, Mims2, Mllt3, Mmgt1, Mmp2, Mmp3, Mms22l, Mnmip1, Mocs1, Mon2, Morc4, Morn4,
Mpv17l, Mpzl1, Mpzl2, Mrap, Mrc2, Mreg, Mrpl43, Mrps25, Mrs2, Mrtfa, Ms4a1, Ms4a8a, Msantd1, MSANTD3-TMEFF1, Msn, Mstn, Mtch1, Mtfp1, Mthfr, Mtmr4, Mtmr6, Mtmr9, Mtss2, Mtus2, Mul1,
Mvb12b, Mxd1, Mxd3, Mxd4, Myef2, Myh9, Myl9, Mylk4, Mynn, Myo1d, Myo3b, Myo6, Myoz3, Myt1l, Myzap, N4bp1, N4bp3, Naa30, Naa38, Naa60, Naaa, Nacc2, Naif1, Nanos1, Nanos2,
Nav1, Nav3, Ncam2, Ncmap, Ncoa3, Ndst1, Ndufa10, Nedd4l, Nek4, Nek5, Nell2, Neurl1a, Nexmif, Nf2, Nfia, Nfib, Nfix, Nfya, Nfyb, Nid1, Nipal4, Nipsnap2, Nkain2, Nkd1, Nkx2-9,
Nkx3-1, Nlrp1a, Nlrx1, Nmnat2, Nmt1, Nmt2, Noazfp, Nol3, Arc, Notch2, Notch4, Notum, Cnp, Npr1, Npr3, Npw, Nr5a2, Nrbp1, Nrg3, Nrip2, Nrip3, Nrk, Nrsn1, Nrxn1, Nsd1, Nsd2,
Nsun5, Nt5dc3, Ntn1, Ntng1, Ntrk2, Nuak1, Numb, Numbl, Nup160, Nus1, Nwd2, Nxt1, Nxt2, Nyap1, Nynrin, Ogdh, Olfm4, Olfml1, Omg, Onecut2, Opn1mw, Oprm1, Or13a1, Or52i2, Osbpl11,
Osbpl6, Osmr, Otp, Otud3, Otx1, Oxsr1, P2rx7, P2ry13, P4ha1, PAAF1, Pabir1, Pacs1, Pacs2, Pacsin2, Padi6, Pafah1b1, Paip2, Pak4, Pak6, Pakap, Pald1, Pan3, Papolg, Pappa, Paqr3,
Pard3, Pard3b, Parp16, Patz1, Pax5, Pax6, Pax8, Pax9, Pbx1, Pcdh10, Pcdh15, Pcdhga1, Pcdhga10, Pcdhga11, Pcdhga12, Pcdhga2, Pcdhga3, Pcdhga4, Pcdhga5, Pcdhga6, Pcdhga7, Pcdhga8, Pcdhga9, Pcdhgb1, Pcdhgb2,
PCDHGB3, Pcdhgb4, Pcdhgb5, Pcdhgb6, Pcdhgb7, Pcdhgc3, Pcdhgc4, Pcdhgc5, Pcgf6, Pclo, Pcyt1b, Pdcd6ip, Pdcl, Pde1c, Pde4d, Pde4dip, Pde5a, Pdik1l, Pdk3, Pdpk1, Pdpn, Pdrg1, Pdxk, Pdxp, Pecam1,
Peg10, Peli2, Pelo, Pemt, Pfkfb4, Pgc, Pgd, Pgghg, Pgp, Phc3, Phf13, Phf20l1, Phf23, Phf6, Phlpp2, Phykpl, Pigp, Pigz, Pik3r1, Pik3r2, Pik3r3, Pip4k2a, Pip4k2b, Pip5k1a, Pitpna,
Pitpnb, Pitpnm3, Pja1, Pkp1, Pla2g4e, Pla2r1, Plaat5, Plcb1, Plcl2, Plec, Plek, Plekha2, Plekha6, Plekha8, Plekhh1, Plekhm3, Plpbp, Plpp2, Plppr2, Plrg1, Plxna1, Plxna3, Plxna4, Plxnd1, Pm20d2,
Pmaip1, Pmepa1, Pnma1, Podxl, Pofut1, Pola2, Poldip2, Poll, Polr1c, Polr2a, Polr2m, Polr3a, Pou2f1, Pou6f1, Ppara, Ppargc1b, Ppfia3, Ppfia4, Pphln1, Ppif, Ppm1e, Ppm1f, Ppm1h, Ppm1l, Ppme1,
Ppp1r10, Ppp1r13l, Ppp1r1b, Ppp2r2c, Ppp2r3a, Ppp2r5a, Ppp2r5c, Prcp, Prdm10, Prdm15, Preb, Mbp, Prkab2, Prkag1, Prkar2a, Prkca, Prkcb, Prkce, Prkch, Prkg2, Prpf3, Prph2, Prr19, Prrc2b, Prtg,
Psd2, Psd3, Psmb2, Psmd9, Psme3ip1, Psmf1, Ptar1, Ptbp1, Ptcd3, Ptgdr, Ptgdr2, Ptgis, Ptgr3, Ptk2b, Ptp4a3, Ptpa, Ptpn1, Ptpn11, Ptpn14, Ptpre, Ptprf, Ptprj, Ptprt, Pum2, Purb,
Pwwp2a, Pxmp4, Pxn, Pygb, Pyroxd1, Qki, Qpctl, Qrich2, Qsox1, Rab11a, Rab11fip2, Rab11fip4, Rab11fip5, Rab15, Rab1b, Rab22a, Rab26, Rab27b, Rab2a, Rab33b, Rab36, Rab3b, Rab40c, Rab43, Rab6b,
Rab8a, Rab8b, Rabep2, Rabif, Rac1, Rac2, Rad18, Rad51b, Rai1, Rai14, Rala, Ralgds, Ralgps1, Raly, Ralyl, Ranbp2, Rap1gap2, Rap1gds1, Rap2a, Rapgef1, Rapgef6, Rapgefl1, Raph1, Rasa4, Rasgrp3,
Rasgrp4, Rasl10b, Rassf3, Raver1, Rbak, Rbbp4, Rbfox1, Rbfox2, Rbm15b, Rbm19, Rbm20, Rbm27, Rbm33, Rbm38, Rbm41, Rbms3, Rbsn, Rc3h1, Rcan1, Rd3, Rdh11, Rec8, Recql5, Reep6, Ret,
Rfc5, Rftn2, Rfx2, Rgs12, Rhoj, Rhoq, Rimkla, Rims3, Rims4, Ripor1, Rmnd5a, Rnase13, Rnd2, Rnf111, Rnf121, Rnf144a, Rnf170, Rnf2, Rnf24, Rnf39, Robo4, Ror1, Rpe, Rpf1, Rph3al,
Rpp30, Rprd1a, Rps6ka2, Rptor, Rrp15, Rsph1, Rspo4, Rtf1, Rtn3, Rtn4rl1, Rufy2, Rybp, S100pbp, Samd8, Sap30l, Sash1, Sbno1, Scamp5, Scn4a, Scrt1, Scube2, Sdc1, Sdc3, Sdf4, Sec14l1,
Sec14l5, Sec22a, Sec22c, Secisbp2l, Selenom, Selenoo, Selenot, Selenov, Sema3d, Sema4a, Sema4b, Sema4f, Sema6d, Senp1, Senp5, Senp7, Septin3, Septin6, Septin8, Septin9, Serp1, Serpinb13, Serpine1, Setd7, Sez6l,
Sf3a1, Sf3a2, Sap130, Sfta3, Sfxn2, Sgms2, Sgpl1, Sgtb, Sh3bp2, Sh3gl2, Sh3kbp1, Sh3pxd2a, Sh3pxd2b, Sh3tc2, Shank2, Shb, Shc3, Shf, Shisa4, Shisa6, Shroom3, Siah3, Sigmar1, Sik3, Sim2,
Sin3a, Sirt5, Sla2, Slamf6, Slc10a2, Slc12a2, Slc15a4, Slc16a12, Slc16a2, Slc17a5, Slc17a9, Rfc1, Slc19a2, Slc1a2, Slc1a7, Slc22a23, Slc23a1, Slc24a2, Slc25a12, Slc25a17, Slc25a23, Slc25a29, Slc25a39, Slc25a43, Slc25a44,
Slc25a45, Slc25a47, Slc26a2, Slc26a9, Slc27a4, Slc2a1, Slc2a12, Slc2a13, Slc2a5, Slc30a7, Slc31a1, Slc35c1, Slc35e2, SLC35E2B, Slc35f2, Slc35f5, Slc36a2, Slc38a1, Slc39a14, Slc39a9, Slc43a2, Slc44a5, Slc47a1, Slc4a8, Slc5a3,
Slc5a7, Slc6a17, Slc6a2, Slc6a4, Slc6a6, Slc6a8, Slc7a2, Slc7a6, Slc8a1, Slc9a1, Slc9a2, Slc9a4, Slc9a5, Slc9a8, Slc9a9, Slco3a1, Sln, Smad2, Smad3, Smad6, Smad7, Smagp, Smap2, Smarca4, Smarcad1,
Smarcc2, Smc1a, Smc1b, Smoc1, Smoc2, Smug1, Smurf1, Smyd2, Snca, Snph, Sntb1, Snx20, Socs3, Socs4, Sohlh1, Sorbs1, Sost, Sostdc1, Sox12, Sox13, Sox21, Sox6, Sparc, Spart, Spata13,
Spata2, Specc1l, Spint1, Spire1, Spock1, Spock2, Spr, Spred1, Spred2, Sprr2b, Sprr2e, Sprr2f, Spry3, Spry4, Sptan1, Sptb, Sptlc2, Srd5a3, Srgap1, Sri, Srl, Srpk1, Srrm4, Srsf2, Ss18l1,
Ssh1, Sstr1, St3gal1, St3gal2, St6galnac3, St7l, St8sia2, St8sia3, St8sia4, Stam2, Stc1, Stc2, Steap2, Steap3, Stip1, Stk3, Stk32b, Stk32c, Stk38l, Stk4, Stmn1, Stmn2, Stn1, Ston1, Strn,
Stum, Stx17, Stx1b, Stx6, Stxbp1, Stxbp5l, Suclg1, Sulf1, Sulf2, Susd6, Svop, Swap70, Sync, Synj1, Synj2, Syp, Sys1, Syt1, Syt12, Syt14, Syt2, Syt4, Syt7, Sytl5, Tacr1,
Taf2, Taf5l, Taf8, Tal1, Tanc2, Tapt1, Tatdn2, Tbc1d24, Tbc1d2b, Tbc1d5, Tbc1d9, Tbl1xr1, Tbp, Tbx21, Tceanc2, Tcf19, Tcf7l1, Tdrp, Tenm1, Polk, Tent5a, Tesmin, Tex2, Tfap2b, Tfdp2,
Tfe3, Tfrc, Tgfa, Tgfbr2, Thbd, Them6, Thrb, Thsd7a, Tia1, Tifa, TIGD6, Timcc, Timm17a, Timm23, Timp2, Tiparp, Tkfc, Tlcd3b, Tlcd4, Tlcd5, Tln1, Tlr2, Tm7sf3, Tm9sf3, Tm9sf4,
Tma7, Tmcc2, Tmcc3, Tmeff1, Tmem106b, Tmem117, Tmem120b, Tmem123, Tmem130, Tmem154, Tmem164, Tmem167, Tmem184a, Tmem200b, Tmem201, Tmem203, Tmem215, Tmem245, Tmem255a, Tmem26, Tmem260, Tmem268, Tmem33, Tmem37, Tmem40,
Tmem41b, Tmem42, Tmem86a, Tmem86b, Tmem92, Tmem94, Tmprss4, Tnfrsf19, Tnik, Tnks, Tnni1, Tnp1, Tnrc6b, Tns4, Tor1aip2, Tox, Tpd52l1, TPD52L3, Tprg1l, Tprn, Tpx2, Traf4, Traf5, Trappc3, Trappc3l,
Trarg1, Trdmt1, Trerf1, Trim2, TRIM22, Trim67, Trim7, Trim9, Trip13, Trmt61a, Trp53i11, Trp53inp2, Tshr, Tslp, Tsnax, Tspan11, Tspan18, Tspan3, Tspan7, Tspyl5, Ttbk1, Ttc17, Ttc22, Ttc28, Ttc39c,
Ttc7, Ttll3, Ttll6, Ttll9, Ttpal, Ttyh1, Tubb4a, Tubgcp3, Tulp1, Tulp4, Txlna, Txndc15, Txndc17, Txnrd1, U2surp, Uap1l1, Ubap2, Ube2d4, Ube2f, Ube2g1, Ube2h, Ube2o, Ube2ql1, Ube2r2, Ube2w,
Ubfd1, Ubl4b, Ubn2, Ubr2, Ubr7, Ubtd1, Ubtd2, Ubtf, Ubxn4, Ulk1, Unc13a, Unc13b, Unc5cl, Usf3, Ush1g, Usp10, Usp13, Usp18, Usp3, Usp31, Usp38, Usp44, Usp46, Usp54, Usp7,
UTP14C, Vamp4, Vangl2, Vash1, Vat1l, Vav2, Vav3, Vax1, Vcf1, Vcp, Vdac1, Vezf1, Vipr1, Vps13c, Vps26c, Vps37a, Vps37b, Vps53, Vsir, Vstm4, Vsx1, Vwa5b2, Wac, Wars2, Wasf2,
Wbp2, Wdr17, Wdr37, Wdr43, Wdr48, Wdr64, Wdr7, Wdr82, Wipf2, Wnk3, Wnt1, Wnt7b, Wnt8b, Wtap, Xkr6, Xkr8, Xpr1, Yaf2, Yod1, Ywhaz, Zbtb1, Zbtb32, Zbtb34, Zbtb37, Zbtb39,
Zbtb40, Zbtb43, Zbtb44, Zbtb5, Zc3h12a, Zc3h12b, Zc3h18, Zc3h7b, Zdhhc18, Zdhhc21, Zdhhc22, Zdhhc8, Zdhhc9, Zeb1, Zfp12, Zfp14, Zfp148, Zfp202, Zfp3, Zfp365, Zfp385c, Zfp407, Zfp512b, Zfp516, Zfp526,
Zfp541, Zfp592, Zfp608, Zfp629, Zfp652, Zfp706, Zfp768, Zfp90, Zfp91, Zfr2, Zfx, ZFY, Zfyve27, Zhx3, Zkscan5, Zmat3, Zmpste24, ZNF248, ZNF282, ZNF286A, ZNF286B, ZNF324, ZNF362, ZNF395, ZNF397,
ZNF648, ZNF747, ZNF831, Znrf2, Znrf3, Zscan18, Zyx, Zzef1
